Disease: hypomyelinating leukodystrophy 7
Species: Homo sapiens
Database: Alliance of Genome Resources disease annotations
Description: A hypomyelinating leukodystrophy characterized by autosomal recessive inheritance of hildhood onset of progressive motor decline manifest as spasticity, ataxia, tremor, and cerebellar signs, as well as mild cognitive regression that has material basis in homozygous or compound heterozygous mutation in the POLR3A gene on chromosome 10q22.
Identifier: DOID:0060794
Synonyms: 4H leukodystrophy 1; 4H syndrome; ADDH; ataxia, delayed dentition, and hypomyelination; ataxia-delayed dentition-hypomyelination syndrome; odontoleukodystrophy; dentoleukoencephalopathy
Parent terms: is a autosomal recessive disease; is a hypomyelinating leukodystrophy; is a anodontia; is a hypogonadism; is a Ataxia
Evidence codes: IAGP association of genotype and phenotype; IEA electronic annotation

Associated genes (1):
- POLR3A (RNA polymerase III subunit A): implicated via orthology, IEA based on Polr3a (Mmu), RPO31 (Sce) | implicated, IAGP
